Set: 17018861-Table1
Species: Homo sapiens
Database: Harmonizome dataset GeneSigDB Published Gene Signatures
Study: PMID:17018861
Link: http://genesigdb.org/genesigdb/signaturedetail.jsp?signatureId=17018861-Table1
Set type: PubMedID
Association: gene-PubMedID associations by PubMedID of publication reporting gene signature
Measurement: association by data aggregation

Genes (20):
- ADORA3 (adenosine A3 receptor)
- AKR1B1 (aldo-keto reductase family 1 member B)
- AQP9 (aquaporin 9)
- C1QA (complement C1q A chain)
- CD163 (CD163 molecule)
- CD1D (CD1d molecule)
- FCAR (Fc alpha receptor)
- FGR (FGR proto-oncogene, Src family tyrosine kinase)
- FPR1 (formyl peptide receptor 1)
- GCLC (glutamate-cysteine ligase catalytic subunit)
- GLO1 (glyoxalase I)
- IL10 (interleukin 10)
- IL1R2 (interleukin 1 receptor type 2)
- LILRB1 (leukocyte immunoglobulin like receptor B1)
- MERTK (MER proto-oncogene, tyrosine kinase)
- MFGE8 (milk fat globule EGF and factor V/VIII domain containing)
- MRC1 (mannose receptor C-type 1)
- MTSS1 (MTSS I-BAR domain containing 1)
- SESN1 (sestrin 1)
- SLC1A3 (solute carrier family 1 member 3)
